nucleotidase activity
Candida albicans SC5314, Gene Ontology annotations

Catalysis of the reaction: a nucleotide + H2O = a nucleoside + phosphate.

Identifier: GO:0008252
Parent terms: is a phosphatase activity
Child terms with annotated genes: 5'-nucleotidase activity (2); 3'(2'),5'-bisphosphate nucleotidase activity (2)
Aspect: molecular function
Evidence codes: IBA biological aspect of ancestor; IEA electronic annotation

Genes annotated directly (3):
- CAALFM_C400530CA (uncharacterized protein): enables, IEA
- CAALFM_C504360CA (nucleotidase): enables, IBA
- PHO100 (Pho100p): enables, IEA

Further genes annotated to more specific terms (4):
- ISN1 (IMP 5'-nucleotidase)
- HAL21 (3'(2'),5'-bisphosphate nucleotidase)
- CAALFM_CR03020CA (5'-deoxynucleotidase)
- HAL22 (Hal22p)
